# intracellular glucose homeostasis

Organism: Bos taurus
Source: Gene Ontology annotations
Aspect: biological process
Evidence codes: IBA biological aspect of ancestor; IEA electronic annotation; ISS sequence or structural similarity

A homeostatic process involved in the maintenance of a steady state level of glucose within a cell.

Genes annotated directly (9):
- HIF1A (hypoxia inducible factor 1 subunit alpha): involved in, IEA; ISS
- NR1D1 (nuclear receptor subfamily 1 group D member 1): involved in, ISS
- HKDC1 (hexokinase domain containing 1): involved in, IEA; IBA
- HK3 (hexokinase 3): involved in, IEA; IBA
- PIK3R2 (phosphoinositide-3-kinase regulatory subunit 2): involved in, IEA; ISS
- GCG (glucagon): involved in, IBA
- PIK3R1 (phosphoinositide-3-kinase regulatory subunit 1): involved in, ISS
- CARTPT (CART prepropeptide): involved in, ISS; IEA
- HK1 (hexokinase 1): involved in, IEA; IBA

Genes annotated directly: involved in, IEA (7):
- ATF2 (activating transcription factor 2)
- SIRT1 (sirtuin 1)
- NR1H4 (nuclear receptor subfamily 1 group H member 4)
- FOXK1 (forkhead box K1)
- HK2 (hexokinase 2)
- GCK (glucokinase)
- NGFR (nerve growth factor receptor)

Further genes annotated to more specific terms (25):
FSHB, PCK1, PCK2, UCP2, RAB11B, MIR320A-2, USF1, AGER, SLC39A14, MIR320A-1, GPER1, PRKACA, SLC12A7, KCNB1, RPTOR, KAT5, FSHR, RAB11FIP2, OGT, CYP7A1, SELENOT, MLXIPL, ERN1, PTPRN, IGF1R

Identifier: GO:0001678
Synonyms: cell glucose homeostasis; cellular glucose homeostasis
Parent terms: is a glucose homeostasis; is a intracellular chemical homeostasis
Child terms with annotated genes: cellular response to glucose stimulus (25)
